triplex DNA binding
Mus musculus, Gene Ontology annotations

Binding to a DNA triple helix. The formation of triple helical DNA has been evoked in several cellular processes including transcription, replication, and recombination.

Identifier: GO:0045142
Parent terms: is a DNA binding
Aspect: molecular function
Evidence codes: ISO sequence orthology; ISS sequence or structural similarity

Genes annotated directly (2):
- Ddx11 (DEAD/H box helicase 11): enables, ISS; ISO
- Dhx9 (DExH-box helicase 9): enables, ISS; ISO
